mushroom body
Drosophila melanogaster, Alliance of Genome Resources curated wild-type expression

Bilaterally paired neuropil structure situated postero-dorsally in the protocerebrum that functions in olfactory associative learning and memory. The mushroom body is divided into: the calyx, which is closest to the cortex and receives sensory interneuron afferents; the pedunculus, which is a thick axon bundle extending from the calyx to the base of the lobes; and the mushroom body lobe system, which consists of a vertical branch and a medial branch, which have different structures at different life stages (Lee et al., 1999; Ito et al., 2014).

Identifier: FBbt:00005801
Synonyms: corpora pedunculata; MB
Parent terms: is a anterior ectoderm derivative; is a synaptic neuropil block; part of protocerebrum
Child terms with annotated genes: adult mushroom body (222); embryonic/larval mushroom body (83); mushroom body neuropil subdivision (126)

Genes expressed here (45):
- Appl (beta amyloid protein precursor-like): (larval stage, immunohistochemistry) PMID:8764652; (pharate adult stage P9, immunohistochemistry) PMID:23690751; 14 more
- apt (apontic): (pharate adult stage P9, immunohistochemistry) PMID:23160410; (prepupal stage P4(ii), immunohistochemistry) PMID:23160410; 22 more
- Btk (Bruton tyrosine kinase): (prepupal stage, northern) PMID:10330180; (pupal stage, northern) PMID:10330180; 1 more
- CadN (Cadherin-N): (second instar larval stage, immunohistochemistry) PMID:22542600; (third instar larval stage, immunohistochemistry) PMID:22542600; 1 more
- dac (dachshund): (embryonic stage 12, immunohistochemistry) PMID:10821764; (embryonic stage 13, immunohistochemistry) PMID:10821764; 9 more
- dnc (dunce): (third instar larval stage, protein expression) PMID:1848082
- dome (domeless): (adult stage, in situ reporter) PMID:23021220
- Dop1R2 (Dopamine 1-like receptor 2): (larval stage, RNA in situ) PMID:8663989
- ds (dachsous): (third instar larval stage, in situ reporter) PMID:7601355
- elav (embryonic lethal abnormal vision): (larval stage, immunohistochemistry) PMID:15084282; (prepupal stage, immunohistochemistry) PMID:15084282
- ey (eyeless): (larval stage, in situ reporter) PMID:14608664; (pharate adult stage P15(i), in situ reporter) PMID:14608664; 73 more
- Fas2 (Fasciclin 2): (prepupal stage, immunohistochemistry) PMID:15084282; (larval stage, immunohistochemistry) PMID:15084282; 1 more
- fru (fruitless): (third instar larval stage, RNA in situ) PMID:8790392
- GlcAT-P (Glucuronyltransferase P): (third instar larval stage, in situ reporter) PMID:22132223
- Gprk2 (G protein-coupled receptor kinase 2): (larval stage, immunohistochemistry) PMID:9217001
- Hey (Hairy/E(spl)-related with YRPW motif): (pharate adult stage P8, immunohistochemistry) PMID:20040486
- Hr51 (Hormone receptor 51): (third instar - uncleared gut stage, immunohistochemistry) PMID:20027309; (pupal stage P7, immunohistochemistry) PMID:20027309; 40 more
- lncRNA:let7C (let-7 Complex): (prepupal stage P4(i), in situ reporter) PMID:22814608; (pupal stage P5(i), in situ reporter) PMID:22814608; 8 more
- mim (missing-in-metastasis): (adult stage, in situ reporter) PMID:36067766
- mnb (minibrain): (larval stage, immunohistochemistry) PMID:7857639
- Pka-C1 (Protein kinase, cAMP-dependent, catalytic subunit 1): (adult stage, immunohistochemistry) PMID:17322874
- plum (plum): (prepupal stage P3, immunohistochemistry) PMID:23664613; (third instar larval stage, immunohistochemistry) PMID:23664613; 2 more
- Rab1 (Rab1): (pupal stage P7, in situ reporter) PMID:22000105; (pupal stage P7, in situ reporter) PMID:22844416; 2 more
- Rab10 (Rab10): (pupal stage P7, in situ reporter) PMID:22844416; (pupal stage P6, in situ reporter) PMID:22844416
- Rab11 (Rab11): (pupal stage P7, in situ reporter) PMID:22000105; (pupal stage P7, in situ reporter) PMID:22844416; 2 more
- Rab14 (Rab14): (pupal stage P7, in situ reporter) PMID:22000105; (pupal stage P6, in situ reporter) PMID:22000105; 2 more
- Rab18 (Rab18): (pupal stage P6, in situ reporter) PMID:22000105; (pupal stage P6, in situ reporter) PMID:22844416; 2 more
- Rab2 (Rab2): (pupal stage P7, in situ reporter) PMID:22000105; (pupal stage P6, in situ reporter) PMID:22844416; 2 more
- Rab27 (Rab27): (pupal stage P6, in situ reporter) PMID:22844416; (pupal stage P7, in situ reporter) PMID:22000105; 2 more
- Rab3 (Rab3): (pupal stage P7, in situ reporter) PMID:22844416; (pupal stage P7, in situ reporter) PMID:22000105; 2 more
- Rab35 (Rab35): (pupal stage P6, in situ reporter) PMID:22000105; (pupal stage P7, in situ reporter) PMID:22000105; 2 more
- Rab39 (Rab39): (pupal stage P7, in situ reporter) PMID:22844416; (pupal stage P6, in situ reporter) PMID:22844416
- Rab4 (Rab4): (pupal stage P6, in situ reporter) PMID:22844416; (pupal stage P7, in situ reporter) PMID:22844416
- Rab5 (Rab5): (pupal stage P7, in situ reporter) PMID:22000105; (pupal stage P6, in situ reporter) PMID:22000105; 2 more
- Rab6 (Rab6): (pupal stage P7, in situ reporter) PMID:22844416; (pupal stage P6, in situ reporter) PMID:22844416; 2 more
- Rab7 (Rab7): (pupal stage P6, in situ reporter) PMID:22844416; (pupal stage P6, in situ reporter) PMID:22000105; 2 more
- Rab8 (Rab8): (pupal stage P7, in situ reporter) PMID:22000105; (pupal stage P6, in situ reporter) PMID:22000105; 2 more
- RabX1 (RabX1): (pupal stage P7, in situ reporter) PMID:22844416; (pupal stage P6, in situ reporter) PMID:22000105; 2 more
- RabX4 (RabX4): (pupal stage P6, in situ reporter) PMID:22000105; (pupal stage P7, in situ reporter) PMID:22844416; 2 more
- rut (rutabaga): (larval stage, transcript expression) PMID:1382471; (larval stage, in situ reporter) PMID:1382471
- sNPF (short neuropeptide F precursor): (adult stage, in situ reporter) PMID:27829368
- Tab2 (TAK1-associated binding protein 2): (pupal stage P6, in situ reporter) PMID:10454375; (pupal stage P7, in situ reporter) PMID:10454375; 1 more
- timeout (timeout): (adult stage, RNA in situ) PMID:20153199
- trio (trio): (pupal stage, immunohistochemistry) PMID:10798397; (larval stage, immunohistochemistry) PMID:10798397
- Vsx1 (Visual system homeobox 1): (embryonic stage 15, RNA in situ); (embryonic stage 15, immunohistochemistry); 4 more

Further genes annotated to more specific terms (224):
14-3-3epsilon, 14-3-3zeta, ab, Abl, Ald1, Alk, alrm, amn, amon, Arf6, arm, Atg1, Atpalpha, ATPsynbeta, beat-Vc, betaTub56D, bol, br, brp, Bsg, bsk, bun, Ca-alpha1T, CaMKII, CCHa1-R,
ced-6, cer, CG14207, CG1640, CG17646, CG2003, CG33090, CG4829, ChAT, chinmo, Cngl, cpx, cry, Cyp6a17, DAAM, DAT, DCP2, Ddc, Delta, Dh31, Dh44, DIP-epsilon, dlg1, dlp, Dop1R1,
DopEcR, dpr10, Drep2, drk, drl, Drl-2, drpr, Dscam1, Dyrk2, dysc, Eaat1, Eaat2, EcR, eEF2, Egfr, Ent2, Ets96B, Fer1HCH, Fkbp14, fkh, Flo1, Fmr1, for, Frmd5, fwe,
Gad1, gb, gce, Gga, gish, Gr43a, grp, Gs2, Hasp, HDAC4, hec, hep, hig, hop, hzg, IA-2, inaE, inc, insc, Inx6, Inx7, IP3K2, Ir68a, Kr-h1, kra,
Krn, Lac, lilli, Lk, Mef2, meng, Met, Mip, mir-1000, mir-210, mir-let7, Mkk4, Mocs1, Moe, mtgo, Myo31DF, nab, nAChRalpha1, nAChRalpha6, nAChRalpha7, nemy, neur, Nf1, NFAT, Nmdar1,
Nmdar2, nmo, Nrg, Nrx-1, Nrx-IV, NT1, Oamb, Oct-TyrR, Octbeta1R, Octbeta2R, Octbeta3R, Optix, orb2, pain, PAPLA1, Pask, Pax, Pdcd4, Phm, Pka-R2, Pkc53E, PKD, ple, PMCA, pros,
Prosap, prt, PsGEF, ptc, Ptp10D, Pxn, PyK, qvr, Rab19, Rab21, Rab23, Rab26, Rab30, Rab9, RabX6, Rac1, RapGAP1, Ras64B, Rcd-1, Rdl, Rgk1, RhoGAP100F, RhoGAP18B, robo1, rsh,
Rtnl1, Rx, sca, scb, scrib, sd, Sema1a, SerT, sfl, sgg, Sh, SIFaR, siz, SLC22A, sli, slo, Slob, Smr, spi, Spn, spoon, sra, stai, Stat92E, stmA,
svr, Swip-1, tank, Tdc2, TER94, Tm1, Tmc, TyrR, TyrRII, Ube3a, Unc-115a, upd1, VAChT, VGlut, vimar, Vmat, vn, vvl, wnd, Wnt5, wts, X11L, yin, zip
